Organism: Arabidopsis thaliana
Source: Gene Ontology annotations
Aspect: molecular function
Evidence codes: IBA biological aspect of ancestor; IDA direct assay; IEA electronic annotation; IGI genetic interaction

Genes annotated directly (14):
- AT5G06700 (trichome birefringence-like protein (DUF828)): enables, IDA PMID:37934816
- TBL16 (TRICHOME BIREFRINGENCE-LIKE 16): enables, IDA PMID:37934816
- TBL2 (trichome birefringence-like protein (DUF828)): enables, IDA PMID:37934816
- SHT (spermidine hydroxycinnamoyl transferase): enables, IDA PMID:19077165; IBA; IEA
- AT2G33640 (DHHC-type zinc finger family protein): enables, IGI with SGD:S000002672 PMID:31369173
- BAT1: enables, IDA PMID:23071642; IBA
- TBL12 (trichome birefringence-like protein (DUF828)): enables, IDA PMID:37934816
- TBL18 (TRICHOME BIREFRINGENCE-LIKE 18): enables, IDA PMID:37934816
- TBL43 (TRICHOME BIREFRINGENCE-LIKE 43): enables, IDA PMID:37934816
- TIP1 (Ankyrin repeat family protein with DHHC zinc finger domain-containing protein): enables, IDA PMID:35644016
- TBL10 (trichome birefringence-like protein (DUF828)): enables, IDA PMID:37934816
- YLS7 (trichome birefringence-like protein (DUF828)): enables, IDA PMID:37934816
- TBL42 (TRICHOME BIREFRINGENCE-LIKE 42): enables, IDA PMID:37934816
- TBL14 (TRICHOME BIREFRINGENCE-LIKE 14): enables, IDA PMID:37934816

Genes annotated directly: enables, IEA (112):
- AACT1
- ACAT2 (acetoacetyl-CoA thiolase 2)
- ASAT1 (acyl-CoA sterol acyl transferase 1)
- AT1G03150 (Acyl-CoA N-acyltransferases (NAT) superfamily protein)
- AT1G03495 (HXXXD-type acyl-transferase family protein)
- AT1G03650 (Acyl-CoA N-acyltransferases (NAT) superfamily protein)
- AT1G03940 (HXXXD-type acyl-transferase family protein)
- AT1G10490 (GNAT acetyltransferase (DUF699))
- AT1G18335 (Acyl-CoA N-acyltransferases (NAT) superfamily protein)
- AT1G24040 (Acyl-CoA N-acyltransferases (NAT) superfamily protein)
- AT1G26220 (Acyl-CoA N-acyltransferases (NAT) superfamily protein)
- AT1G27480 (alpha/beta-Hydrolases superfamily protein)
- AT1G34490 (MBOAT (membrane bound O-acyl transferase) family protein)
- AT1G34500 (MBOAT (membrane bound O-acyl transferase) family protein)
- AT1G34520 (MBOAT (membrane bound O-acyl transferase) family protein)
- AT1G72030 (Acyl-CoA N-acyltransferases (NAT) superfamily protein)
- AT1G80950 (Phospholipid/glycerol acyltransferase family protein)
- AT2G04540 (Beta-ketoacyl synthase)
- AT2G04845 (Acyl-CoA N-acyltransferases (NAT) superfamily protein)
- AT2G06025 (Acyl-CoA N-acyltransferases (NAT) superfamily protein)
- AT2G23060 (Acyl-CoA N-acyltransferases (NAT) superfamily protein)
- AT2G25150 (HXXXD-type acyl-transferase family protein)
- AT2G30090 (Acyl-CoA N-acyltransferases (NAT) superfamily protein)
- AT2G32020 (Acyl-CoA N-acyltransferases (NAT) superfamily protein)
- AT2G32030 (Acyl-CoA N-acyltransferases (NAT) superfamily protein)
- AT2G32520 (alpha/beta-Hydrolases superfamily protein)
- AT2G39000 (Acyl-CoA N-acyltransferases (NAT) superfamily protein)
- AT2G39020 (Acyl-CoA N-acyltransferases (NAT) superfamily protein)
- AT2G41450 (N-acetyltransferase)
- AT2G43255 (O-acyltransferase WSD1-like protein)
- AT2G45670 (calcineurin B subunit-like protein)
- AT3G02030 (transferase)
- AT3G22560 (Acyl-CoA N-acyltransferases (NAT) superfamily protein)
- AT3G26820 (Esterase/lipase/thioesterase family protein)
- AT3G29635 (HXXXD-type acyl-transferase family protein)
- AT3G29636 (transferase-like protein)
- AT3G29680 (HXXXD-type acyl-transferase family protein)
- AT3G29690 (HXXXD-type acyl-transferase family protein)
- AT3G29720 (HXXXD-type acyl-transferase family protein)
- AT3G44830 (Lecithin:cholesterol acyltransferase family protein)
- AT3G57940 (GNAT acetyltransferase (DUF699))
- AT4G19860 (alpha/beta-Hydrolases superfamily protein)
- AT4G19985 (Acyl-CoA N-acyltransferases (NAT) superfamily protein)
- AT4G22720 (Actin-like ATPase superfamily protein)
- AT4G28030 (Acyl-CoA N-acyltransferases (NAT) superfamily protein)
- AT5G11340 (Acyl-CoA N-acyltransferases (NAT) superfamily protein)
- AT5G13780 (Acyl-CoA N-acyltransferases (NAT) superfamily protein)
- AT5G16800 (Acyl-CoA N-acyltransferases (NAT) superfamily protein)
- AT5G39080 (HXXXD-type acyl-transferase family protein)
- AT5G39090 (HXXXD-type acyl-transferase family protein)
- AT5G41120 (Esterase/lipase/thioesterase family protein)
- AT5G41130 (Esterase/lipase/thioesterase family protein)
- AT5G51420 (long-chain-alcohol O-fatty-acyltransferase family protein / wax synthase family protein)
- AT5G55320 (MBOAT (membrane bound O-acyl transferase) family protein)
- AT5G55330 (MBOAT (membrane bound O-acyl transferase) family protein)
- AT5G55340 (MBOAT (membrane bound O-acyl transferase) family protein)
- AT5G55350 (MBOAT (membrane bound O-acyl transferase) family protein)
- AT5G55360 (MBOAT (membrane bound O-acyl transferase) family protein)
- AT5G55370 (MBOAT (membrane bound O-acyl transferase) family protein)
- AT5G55380 (MBOAT (membrane bound O-acyl transferase) family protein)
- AT5G63900 (Acyl-CoA N-acyltransferase with RING/FYVE/PHD-type zinc finger domain-containing protein)
- AT5G67430 (Acyl-CoA N-acyltransferases (NAT) superfamily protein)
- ATMAK3 (Acyl-CoA N-acyltransferases (NAT) superfamily protein)
- DGAT2 (diacylglycerol acyltransferase family)
- ELO3 (radical SAM domain-containing protein / GCN5-related N-acetyltransferase (GNAT) family protein)
- FAB1 (fatty acid biosynthesis 1)
- GCP1 (glycoprotease 1)
- GNA1 (glucose-6-phosphate acetyltransferase 1)
- GPAT9 (glycerol-3-phosphate acyltransferase 9)
- HAG1 (histone acetyltransferase of the GNAT family 1)
- HAG2 (histone acetyltransferase of the GNAT family 2)
- HLS1 (Acyl-CoA N-acyltransferases (NAT) superfamily protein)
- KASI (3-ketoacyl-acyl carrier protein synthase I)
- KAT5 (peroxisomal 3-keto-acyl-CoA thiolase 2)
- KCS1 (3-ketoacyl-CoA synthase 1)
- KCS10 (3-ketoacyl-CoA synthase 10)
- KCS11 (3-ketoacyl-CoA synthase 11)
- KCS12 (3-ketoacyl-CoA synthase 12)
- KCS13 (3-ketoacyl-CoA synthase 13)
- KCS14 (3-ketoacyl-CoA synthase 14)
- KCS15 (3-ketoacyl-CoA synthase 15)
- KCS16 (3-ketoacyl-CoA synthase 16)
- KCS17 (3-ketoacyl-CoA synthase 17)
- KCS18 (3-ketoacyl-CoA synthase 18)
- KCS19 (3-ketoacyl-CoA synthase 19)
- KCS2 (3-ketoacyl-CoA synthase 2)
- KCS20 (3-ketoacyl-CoA synthase 20)
- KCS21 (3-ketoacyl-CoA synthase 21)
- KCS3 (3-ketoacyl-CoA synthase 3)
- KCS4 (3-ketoacyl-CoA synthase 4)
- KCS5 (3-ketoacyl-CoA synthase 5)
- KCS6 (3-ketoacyl-CoA synthase 6)
- KCS7 (3-ketoacyl-CoA synthase 7)
- KCS8 (3-ketoacyl-CoA synthase 8)
- KCS9 (3-ketoacyl-CoA synthase 9)
- LCAT3 (lecithin:cholesterol acyltransferase 3)
- LpxD1 (Trimeric LpxA-like enzymes superfamily protein)
- LpxD2 (Trimeric LpxA-like enzymes superfamily protein)
- MCC1 (MEIOTIC CONTROL OF CROSSOVERS1)
- NAGS1 (N-acetyl-l-glutamate synthase 1)
- NAGS2 (N-acetyl-l-glutamate synthase 2)
- NATA1 (Acyl-CoA N-acyltransferases (NAT) superfamily protein)
- NSI (nuclear shuttle interacting)
- PDAT (phospholipid:diacylglycerol acyltransferase)
- PES1 (Esterase/lipase/thioesterase family protein)
- PES2 (Esterase/lipase/thioesterase family protein)
- PKT3 (peroxisomal 3-ketoacyl-CoA thiolase 3)
- PKT4 (peroxisomal 3-ketoacyl-CoA thiolase 4)
- ROS4 (Acyl-CoA N-acyltransferase with RING/FYVE/PHD-type zinc finger protein)
- SDT (spermidine disinapoyl acyltransferase)
- SRT1 (sirtuin 1)
- TAG1 (membrane bound O-acyl transferase (MBOAT) family protein)

Genes annotated directly: enables, IEA; IBA (16):
AT1G72110, AT2G38995, AT3G49190, AT3G49200, AT3G49210, AT4G00040, AT5G12420, AT5G16350, AT5G22490, AT5G53380, FOP1, LAP5, LAP6, PSAT1, TT4, WSD1

Genes annotated directly: enables, IBA (49):
- AT1G03390 (HXXXD-type acyl-transferase family protein)
- AT1G27620 (HXXXD-type acyl-transferase family protein)
- AT1G31490 (HXXXD-type acyl-transferase family protein)
- AT1G32910 (HXXXD-type acyl-transferase family protein)
- At1g78690p (Phospholipid/glycerol acyltransferase family protein)
- AT1G78990 (HXXXD-type acyl-transferase family protein)
- AT2G39980 (HXXXD-type acyl-transferase family protein)
- AT2G40230 (HXXXD-type acyl-transferase family protein)
- AT3G23840 (HXXXD-type acyl-transferase family protein)
- AT3G50270 (HXXXD-type acyl-transferase family protein)
- AT3G50280 (HXXXD-type acyl-transferase family protein)
- AT3G50300 (HXXXD-type acyl-transferase family protein)
- AT4G13840 (HXXXD-type acyl-transferase family protein)
- AT4G29250 (HXXXD-type acyl-transferase family protein)
- AT5G01210 (HXXXD-type acyl-transferase family protein)
- AT5G02890 (HXXXD-type acyl-transferase family protein)
- AT5G07850 (HXXXD-type acyl-transferase family protein)
- AT5G07860 (HXXXD-type acyl-transferase family protein)
- AT5G07870 (HXXXD-type acyl-transferase family protein)
- AT5G16410 (HXXXD-type acyl-transferase family protein)
- AT5G17540 (HXXXD-type acyl-transferase family protein)
- AT5G42830 (HXXXD-type acyl-transferase family protein)
- AT5G57840 (HXXXD-type acyl-transferase family protein)
- AT5G67150 (HXXXD-type acyl-transferase family protein)
- CER2 (HXXXD-type acyl-transferase family protein)
- EPS1 (HXXXD-type acyl-transferase family protein)
- GLC (HXXXD-type acyl-transferase family protein)
- PEL3 (HXXXD-type acyl-transferase family protein)
- scpl1 (serine carboxypeptidase-like 1)
- scpl10 (serine carboxypeptidase-like 10)
- SCPL11 (serine carboxypeptidase-like 11)
- SCPL12 (serine carboxypeptidase-like 12)
- SCPL13 (serine carboxypeptidase-like 13)
- scpl14 (serine carboxypeptidase-like 14)
- SCPL15 (serine carboxypeptidase-like 15)
- scpl16 (serine carboxypeptidase-like 16)
- scpl17 (serine carboxypeptidase-like 17)
- scpl18 (serine carboxypeptidase-like 18)
- SCPL19 (serine carboxypeptidase-like 19)
- scpl2 (serine carboxypeptidase-like 2)
- scpl20 (serine carboxypeptidase-like 20)
- scpl21 (serine carboxypeptidase-like 21)
- scpl3 (serine carboxypeptidase-like 3)
- scpl4 (serine carboxypeptidase-like 4)
- scpl5 (serine carboxypeptidase-like 5)
- scpl6 (serine carboxypeptidase-like 6)
- SCPL7 (serine carboxypeptidase-like 7)
- SCPL9 (serine carboxypeptidase-like 9)
- SNG1 (sinapoylglucose 1)

Genes annotated directly: enables, IBA; IEA (5):
CHAT, DCF, FACT, HCT, RWP1

Further genes annotated to more specific terms (150):
- AT1G21770 (Acyl-CoA N-acyltransferases (NAT) superfamily protein)
- AT1G26200 (TRAM, LAG1 and CLN8 (TLC) lipid-sensing domain containing protein)
- AT1G47578 (Biotin/lipoate A/B protein ligase family)
- AT1G54220 (Dihydrolipoamide acetyltransferase, long form protein)
- AT1G69420 (DHHC-type zinc finger family protein)
- AT1G75000 (GNS1/SUR4 membrane protein family)
- AT1G77540 (Acyl-CoA N-acyltransferases (NAT) superfamily protein)
- AT2G14255 (Ankyrin repeat family protein with DHHC zinc finger domain-containing protein)
- AT2G31110 (trichome birefringence-like protein (DUF828))
- AT2G40990 (DHHC-type zinc finger family protein)
- AT2G44175 (Acyl-CoA N-acyltransferases (NAT) superfamily protein)
- AT3G03210 (Pmr5/Cas1p GDSL/SGNH-like acyl-esterase family protein)
- AT3G04970 (DHHC-type zinc finger family protein)
- AT3G06460 (GNS1/SUR4 membrane protein family)
- AT3G06470 (GNS1/SUR4 membrane protein family)
- AT3G09320 (DHHC-type zinc finger family protein)
- AT3G11325 (Phospholipid/glycerol acyltransferase family protein)
- AT3G13930 (Dihydrolipoamide acetyltransferase, long form protein)
- AT3G18620 (DHHC-type zinc finger family protein)
- AT3G22180 (DHHC-type zinc finger family protein)
- AT3G24870 (Helicase/SANT-associated, DNA binding protein)
- AT3G26935 (DHHC-type zinc finger family protein)
- AT3G48760 (DHHC-type zinc finger family protein)
- AT3G48790 (Pyridoxal phosphate (PLP)-dependent transferases superfamily protein)
- AT3G49400 (Transducin/WD40 repeat-like superfamily protein)
- AT3G51390 (DHHC-type zinc finger family protein)
- AT3G52100 (RING/FYVE/PHD-type zinc finger family protein)
- AT3G56920 (DHHC-type zinc finger family protein)
- AT3G56930 (DHHC-type zinc finger family protein)
- AT3G60800 (DHHC-type zinc finger family protein)
- AT3G61020 (miscRNA)
- AT4G00840 (DHHC-type zinc finger family protein)
- AT4G01730 (DHHC-type zinc finger family protein)
- AT4G05160 (AMP-dependent synthetase and ligase family protein)
- AT4G15080 (DHHC-type zinc finger family protein)
- AT4G17910 (transferases, transferring acyl groups)
- AT4G22750 (DHHC-type zinc finger protein)
- AT4G24160 (alpha/beta-Hydrolases superfamily protein)
- AT4G24630 (DHHC-type zinc finger family protein)
- AT4G26910 (Dihydrolipoamide succinyltransferase)
- AT4G31050 (Biotin/lipoate A/B protein ligase family)
- AT5G04270 (DHHC-type zinc finger family protein)
- AT5G05070 (DHHC-type zinc finger family protein)
- AT5G35460 (uncharacterized protein)
- AT5G38360 (alpha/beta-Hydrolases superfamily protein)
- AT5G41060 (DHHC-type zinc finger family protein)
- AT5G50020 (DHHC-type zinc finger family protein)
- AT5G55070 (Dihydrolipoamide succinyltransferase)
- AT5G58450 (Tetratricopeptide repeat (TPR)-like superfamily protein)
- AT5G63380 (AMP-dependent synthetase and ligase family protein)
- AT5MAT (HXXXD-type acyl-transferase family protein)
- ATS1
- ATS2 (Phospholipid/glycerol acyltransferase family protein)
- ATSERAT3;1 (Trimeric LpxA-like enzymes superfamily protein)
- ATXR5 (TRITHORAX-RELATED PROTEIN 5)
- ATXR6 (TRITHORAX-RELATED PROTEIN 6)
- BCE2 (2-oxoacid dehydrogenases acyltransferase family protein)
- BIOF (biotin F)
- CER10 (3-oxo-5-alpha-steroid 4-dehydrogenase family protein)
- CTF7 (protein CTF7)
- DGAT3 (diacylglycerol acyltransferase)
- EMB3003 (2-oxoacid dehydrogenases acyltransferase family protein)
- EMB3147 (EMBRYO DEFECTIVE 3147)
- ESK1 (trichome birefringence-like protein (DUF828))
- GAS41 (YEATS family protein)
- GPAT1 (glycerol-3-phosphate acyltransferase 1)
- GPAT2 (glycerol-3-phosphate acyltransferase 2)
- GPAT3 (glycerol-3-phosphate acyltransferase 3)
- GPAT4 (glycerol-3-phosphate acyltransferase 4)
- GPAT5 (glycerol-3-phosphate acyltransferase 5)
- GPAT6 (glycerol-3-phosphate acyltransferase 6)
- GPAT7 (glycerol-3-phosphate acyltransferase 7)
- GPAT8 (glycerol-3-phosphate acyltransferase 8)
- GTE6 (general transcription factor group E6)
- HAC1 (histone acetyltransferase of the CBP family 1)
- HAC12 (histone acetyltransferase of the CBP family 12)
- HAC2 (histone acetyltransferase of the CBP family 2)
- HAC4 (histone acetyltransferase of the CBP family 4)
- HAC5 (histone acetyltransferase of the CBP family 5)
- HAF01 (HAC13 protein (HAC13))
- HAF2 (histone acetyltransferase of the TAFII250 family 2)
- HAM1
- HAM2
- HOS3-1 (GNS1/SUR4 membrane protein family)
- KAS III (3-ketoacyl-acyl carrier protein synthase III)
- LAG1 (TRAM, LAG1 and CLN8 (TLC) lipid-sensing domain containing protein)
- LAG13 (LAG1 longevity assurance-like protein)
- LCB1 (long-chain base1)
- LCB2 (long chain base2)
- LIP2 (lipoyltransferase 2)
- LOH2 (LAG1 homologue 2)
- LPAT2 (lysophosphatidyl acyltransferase 2)
- LPAT3 (lysophosphatidyl acyltransferase 3)
- LPAT4 (lysophosphatidyl acyltransferase 4)
- LPAT5 (lysophosphatidyl acyltransferase 5)
- LPLAT1 (MBOAT (membrane bound O-acyl transferase) family protein)
- LPLAT2 (MBOAT (membrane bound O-acyl transferase) family protein)
- LpxA (bacterial transferase hexapeptide repeat-containing protein)
- LTA2 (2-oxoacid dehydrogenases acyltransferase family protein)
- LTA3 (Dihydrolipoamide acetyltransferase, long form protein)
- LysoPL2 (lysophospholipase 2)
- MBD9 (methyl-CPG-binding domain 9)
- NMT1 (myristoyl-CoA:protein N-myristoyltransferase)
- NMT2 (miscRNA)
- PMAT1 (HXXXD-type acyl-transferase family protein)
- PMAT2 (HXXXD-type acyl-transferase family protein)
- PMR5 (Pmr5/Cas1p GDSL/SGNH-like acyl-esterase family protein (DUF828))
- RWA1 (O-acetyltransferase family protein)
- RWA2 (O-acetyltransferase family protein)
- RWA3 (O-acetyltransferase family protein)
- RWA4 (O-acetyltransferase family protein)
- SERAT1;1 (serine acetyltransferase 1;1)
- SERAT2;1 (serine acetyltransferase 2;1)
- SERAT2;2 (serine acetyltransferase 2;2)
- SERAT3;2 (serine acetyltransferase 3;2)
- SPT1 (serine palmitoyltransferase 1)
- SRT2 (sirtuin 2)
- TBL1 (trichome birefringence-like protein (DUF828))
- TBL11 (TRICHOME BIREFRINGENCE-LIKE 11)
- TBL13 (TRICHOME BIREFRINGENCE-LIKE 13)
- TBL15 (TRICHOME BIREFRINGENCE-LIKE 15)
- TBL19 (TRICHOME BIREFRINGENCE-LIKE 19)
- TBL20 (TRICHOME BIREFRINGENCE-LIKE 20)
- TBL21 (TRICHOME BIREFRINGENCE-LIKE 21)
- TBL22 (TRICHOME BIREFRINGENCE-LIKE 22)
- TBL23 (TRICHOME BIREFRINGENCE-LIKE 23)
- TBL24 (TRICHOME BIREFRINGENCE-LIKE 24)
- TBL25 (TRICHOME BIREFRINGENCE-LIKE 25)
- TBL26 (TRICHOME BIREFRINGENCE-LIKE 26)
- TBL27 (TRICHOME BIREFRINGENCE-LIKE 27)
- TBL28 (TRICHOME BIREFRINGENCE-LIKE 28)
- TBL3 (trichome birefringence-like protein (DUF828))
- TBL30 (trichome birefringence-like protein (DUF828))
- TBL31 (trichome birefringence-like protein (DUF828))
- TBL32 (TRICHOME BIREFRINGENCE-LIKE 32)
- TBL33 (TRICHOME BIREFRINGENCE-LIKE 33)
- TBL34 (TRICHOME BIREFRINGENCE-LIKE 34)
- TBL35 (TRICHOME BIREFRINGENCE-LIKE 35)
- TBL36 (TRICHOME BIREFRINGENCE-LIKE 36)
- TBL37 (TRICHOME BIREFRINGENCE-LIKE 37)
- TBL38 (TRICHOME BIREFRINGENCE-LIKE 38)
- TBL39 (TRICHOME BIREFRINGENCE-LIKE 39)
- TBL4 (TRICHOME BIREFRINGENCE-LIKE 4)
- TBL41 (TRICHOME BIREFRINGENCE-LIKE 41)
- TBL45 (TRICHOME BIREFRINGENCE-LIKE 45)
- TBL5 (TRICHOME BIREFRINGENCE-LIKE 5)
- TBL6 (TRICHOME BIREFRINGENCE-LIKE 6)
- TBL7 (TRICHOME BIREFRINGENCE-LIKE 7)
- TBL8 (TRICHOME BIREFRINGENCE-LIKE 8)
- TBL9 (TRICHOME BIREFRINGENCE-LIKE 9)

GO term: acyltransferase activity, transferring groups other than amino-acyl groups
Catalysis of the transfer of an acyl group, other than amino-acyl, from one compound (donor) to another (acceptor).
Identifier: GO:0016747
Synonyms: transferase activity, transferring acyl groups other than amino-acyl groups
Parent terms: is a acyltransferase activity
Child terms with annotated genes: acetyl-CoA C-acyltransferase activity (6); 3-oxoacyl-[acyl-carrier-protein] synthase activity (4); fatty-acyl-CoA synthase activity (2); glycerol-3-phosphate O-acyltransferase activity (8); phosphatidylcholine-sterol O-acyltransferase activity (1); 8-amino-7-oxononanoate synthase activity (1); acyl-[acyl-carrier-protein]-UDP-N-acetylglucosamine O-acyltransferase activity (1); fatty acid elongase activity (26); naringenin-chalcone synthase activity (1); acetyltransferase activity (123); palmitoyltransferase activity (28); acylglycerol O-acyltransferase activity (28); serine O-acyltransferase activity (5); malonyltransferase activity (11); succinyltransferase activity (2); sinapoyltransferase activity (19); myristoyltransferase activity (3); protein-cysteine S-acyltransferase activity (24); glucosaminyl-phosphatidylinositol O-acyltransferase activity (1); beta-ketoacyl-acyl-carrier-protein synthase III activity (1); lipoyl(octanoyl) transferase activity (3); alcohol O-acyltransferase activity (1); dihydrolipoamide branched chain acyltransferase activity (3); phospholipid:diacylglycerol acyltransferase activity (2); 1-acylglycerophosphocholine O-acyltransferase activity (4); long-chain-alcohol O-fatty-acyltransferase activity (22); agmatine N4-coumaroyltransferase activity (1); sphingosine N-acyltransferase activity (4); hydroxycinnamoyltransferase activity (3); tRNA N(6)-L-threonylcarbamoyladenine synthase activity (2); lysophospholipid acyltransferase activity (12); spermidine:sinapoyl CoA N-acyltransferase activity (2); spermidine:coumaroyl CoA N-acyltransferase activity (2); spermidine:caffeoyl CoA N-acyltransferase activity (1); spermidine:feruloyl CoA N-acyltransferase activity (1); sinapoyl spermidine:sinapoyl CoA N-acyltransferase activity (1); phosphatidylethanolamine-sterol O-acyltransferase activity (1); phosphatidate-sterol O-acyltransferase activity (1); caffeoyl-CoA: alcohol caffeoyl transferase activity (2); tetraketide alpha-pyrone synthase activity (2); glycerol-3-phosphate 2-O-acyltransferase activity (9); omega-hydroxypalmitate O-sinapoyl transferase activity (1); cyanidin 3-O-[2''-O-(xylosyl)-6''-O-(p-coumaroyl) glucoside] 5-O-glucoside malonyltransferase activity (1); UDP-3-O-[(3R)-3-hydroxyacyl]-glucosamine N-acyltransferase activity (2); glycero-3-phosphocholine acyltransferase activity (1); 1-acylglycerophosphoethanolamine O-acyltransferase activity (4); 1-acylglycerophosphoserine O-acyltransferase activity (4); protein N-acyltransferase activity (42); NAD-dependent protein lysine deacylase activity (2)
